Phenotype: normal volume septated spheroid vegetative cell
Species: Schizosaccharomyces pombe
Database: PomBase single-locus phenotype annotations
Description: A cell morphology phenotype observed in the vegetative growth phase of the life cycle in which a cell is shaped in the form of a spheroid, has one or more septa, and has a normal volume.
Identifier: FYPO:0002241
Synonyms: normal volume septated rounded vegetative cell
Parent terms: is a normal volume spheroid vegetative cell; is a septated spheroid vegetative cell

Genes whose perturbation gives this phenotype (1):
- mor2 (morphogenesis protein Mor2): mor2-786 (nucleotide_mutation, Not assayed or wild type, microscopy) PMID:12234926
